# positive regulation of T cell activation via T cell receptor contact with antigen bound to MHC molecule on antigen presenting cell

Organism: Macaca mulatta
Source: Gene Ontology annotations
Aspect: biological process
Evidence codes: IEA electronic annotation

Any process that activates or increases the frequency, rate or extent of T cell activation via T cell receptor contact with antigen bound to MHC molecule on antigen presenting cell.

Genes annotated directly (2):
- MAMU-DMA (major histocompatibility complex, class II, DM alpha): involved in, IEA
- CD81 (CD81 molecule): involved in, IEA

Identifier: GO:2001190
Synonyms: positive regulation of T lymphocyte activation via T cell receptor contact with antigen bound to MHC molecule on antigen presenting cell; positive regulation of T-cell activation via T cell receptor contact with antigen bound to MHC molecule on antigen presenting cell; positive regulation of T-lymphocyte activation via T cell receptor contact with antigen bound to MHC molecule on antigen presenting cell
Parent terms: is a positive regulation of immune effector process; is a positive regulation of immune response; is a positive regulation of T cell activation; is a regulation of T cell activation via T cell receptor contact with antigen bound to MHC molecule on antigen presenting cell
Regulates: positively regulates T cell activation via T cell receptor contact with antigen bound to MHC molecule on antigen presenting cell
